Transcription factor: RAD21 (RAD21 cohesin complex component) (part 4 of 5)
Species: Homo sapiens
Database: TFLink, small- and large-scale evidence

Targets, continued:
CD33, NUDT10, NCOA3, CLMP, PGA3, TMEM186, POLR2I, MLPH, LRP1, JPT2, OR7E24, COPZ2, BABAM2, RBM27, MED30, PRAP1, ZNF638, INPP5D, LTF, ANK3, FABP6, LINC02694, CLDN25, PRIMA1, MBLAC2,
MYL2, CACNG7, CLEC6A, TOMM40, DMRTA2, SUB1, USP1, FUT2, SEBOX, NDUFB7, DNAH1, EFNA4, HSF2, FANCC, UGT2B15, GRIN3A, ZNF81, TTC22, ACSS3, MFN2, ING2, TAF8, TMEM183A, INSIG2, CEACAM1,
MGAT4C, NLRP12, ELOVL3, SPMIP9, JAML, SNX21, SLC6A15, PCDH9, IGLV2-14, TP53BP1, DBNDD2, HELZ2, RPRML, SUGT1, LRRC55, METTL1, PCYT1B, RNF43, ARHGAP8, LY6D, EPSTI1, NNAT, SFRP4, BCL7A, TAF1A,
HROB, MAPK8, TMEM91, PRMT7, ZNF224, TXLNB, SIPA1L1, PGA5, ARL9, CNGB1, IL15, LPIN1, MICU3, EIF4A3, FRMPD3, SDC4, HNRNPUL1, GK, VPS36, GALM, PRKAA2, FILIP1, OTOR, PILRA, CTNND2,
RNF157, MIEF1, CETN2, NAF1, TRIQK, ATR, FNDC8, ODAD2, ZBTB3, ESCO1, MOSPD3, SLC71A1, CD9, ZNF808, ZNF579, ZFP69B, SOCS4, APOBEC3C, SLC33A1, ATP6V1H, RAPGEF5, SMARCA1, KAT6B, LMAN2L, KLHL30,
CLDN15, CCDC150, PTOV1, FETUB, SPINK4, ZNF781, TEX26, FAM20B, SIL1, CABP4, ISOC1, GMNC, MGST3, S1PR4, MYBL1, TULP3, OTOP3, MATR3, CCT3, MS4A6E, ZNF213, ZNF768, IGHV1-2, SMPD2, MSANTD1,
ZSCAN32, LACC1, NLRP3, MSTO1, FGFR2, ENPP7, CHMP4A, DNAH7, DTX4, CHRDL2, WRAP73, HNRNPA3, C11orf97, DRD2, CBX6, RCN3, TBC1D20, RAB19, YPEL2, SEPTIN4, UBE2G2, UBA6, HSBP1L1, INSL5, GCN1,
TREML2, CCR7, AKR1C1, TMCO6, GRIPAP1, LIMD2, IL18RAP, CCDC102A, MPRIP, SEC62, ZBTB11, GEN1, SORT1, PRMT5, UTP25, PNN, PRMT9, EBAG9, ABHD1, ZNG1C, PCLO, ABCB11, TP63, C3, ADCY5,
TMEM123, ANKRD11, NANOG, SELENOK, BTRC, AATF, BAHD1, SLCO3A1, MAK, GMFG, DLG2, PPCDC, C6orf58, GFI1B, PCBD2, PAIP2B, TYW2, URM1, NINJ2, ABHD5, RIPPLY2, CFAP276, LAMB3, LOC102724594, ZBTB6,
HOOK1, SPINK1, CRLF2, C2orf15, CREG1, DGAT2, FGD2, SEC24D, TPT1, PHF20L1, ZBTB8B, MATN3, NAT14, ACE, SEC61B, ZNF528, NAV3, KIAA1958, GNAS, ACOT13, IGLV2-33, CACNG5, ARK2C, CARD11, SRP14,
MIPEP, SLC25A28, USP38, HIPK2, MAB21L3, LRRC36, CCDC9B, FCRL4, SEPTIN9, ENDOD1, ZNF22, MT-ND1, FABP1, PLXND1, ZCCHC4, APPBP2, MYOM1, SPMIP10, PLAUR, CDC25A, CCDC136, MAPK8IP3, KRABD3, S100A16, APOC4,
QRICH2, CLK4, SLN, CEP57L1, C1QA, RAB42, POC1B, GJB6, GHRHR, PRNP, KLC4, RALA, SCGB1C2, DROSHA, SAP18, GORASP2, CBLC, PLK2, STARD4, AREL1, BTC, CLDN18, PALMD, TBKBP1, CSTF3,
UGT2B4, FCMR, GTPBP10, GSTZ1, LRRN2, PAAF1, TBC1D22A, UBE2E1, MRPL12, CLSTN3, FAR1, TTC9C, ANKRD24, NDUFA1, SLTM, SOX2, LRRTM3, MAN1A2, PGGT1B, CATSPERE, ASNS, MALL, SH3GL2, SCAMP1, NBL1,
DNAH3, ITIH5, YIF1A, MAPT, VPS4B, ACTC1, CDC123, GOLGA3, IDUA, MCM2, HECW1, ACYP1, PXMP2, RBPJ, SLC18A1, UPF2, DOK3, ZC4H2, CLCNKA, SMG7, PIK3AP1, AKAP1, PCNP, SLC16A4, PDIA6,
ATP6AP1, ANXA2R, SRXN1, FADS3, NEDD4L, KLHDC1, MPV17L, PSMC2, SAXO6, ARHGEF38, GFRA3, PLSCR4, OTOF, CLMB, CD300LD, TSPAN12, ATP10D, COG7, CFAP418, SLC2A3, SLC25A53, HOXB3, SLC39A8, MS4A6A, ODAPH,
C11orf86, PPT1, CCL5, CST9L, UPK1A, SCUBE3, CCT8, TEX2, PNMA1, GIN1, PPP1R8, LRRFIP1, BPI, KMT2B, WAS, SLC24A1, CARINH, FAM184A, SECISBP2, ZNF207, PGF, TTC23L, H3-7, NAGLU, MS4A15,
WFS1, NEGR1, JUP, ADAP1, USP11, TRAF3IP2, TTPAL, FOXN3, TMEM92, RUSC2, SUDS3, CEP41, WDR19, MBD6, TRPC4AP, BPNT1, IL5, ATP11A, EPO, ALDH3B2, ZDHHC23, HAUS1, NUDCD3, ERP27, SP7,
ANKMY2, WDR83OS, PRSS2, CHI3L2, AMBRA1, HOOK3, SIM2, RPL24, INSM1, PDIK1L, FDX2, SHOC1, C21orf91, LCE2B, USP40, CCDC92, H2BC11, ICA1L, FGFR1OP2, BCL2L10, NOSIP, TMEM74, MCRS1, TMEM67, ROMO1,
PTPN7, TPD52, MORC3, MROH2A, RNASE1, ZNF609, QSER1, CRISPLD1, AIM2, MED31, MAN2A1, SLC16A8, FILIP1L, FUBP1, FCGRT, RASGRP2, KMO, GJB1, NR0B2, LY86, SIRT7, NGB, RNF122, SNAI2, ERH,
SUSD5, PAQR5, NAA80, EFHD1, CHCT1, ZC3H4, BCL11B, FAAP20, TMEM167B, MX2, GCA, SHLD2, QRFPR, LINC02881, SLCO2B1, KIAA1549, SLAMF1, AFG2B, ABCC5, PDCD10, PAFAH2, USP19, HEBP1, AGO3, OSGIN1,
BRPF3, NPTN, AMOTL1, LPP, ABCB4, GTF3A, ANAPC7, CALCOCO2, UBAP1, B4GALT2, C9orf72, COL4A5, RMC1, XKR8, SIGLEC9, NDUFS2, ASTN2, EZH2, PAX6, RANGRF, STPG1, ARMC3, RIMS1, ABCC6, TREH,
CD8A, FEM1C, GDF9, BRI3, FNTA, ZNF678, TUT7, MAP3K1, PLA2G6, TDRD5, CAMKMT, NQO2, ZNF565, SAMD3, AOAH, SLC25A11, ADIPOR1, SPMAP2, ZNF790, SUN3, RFNG, SOD1, ZNF134, TMEM132A, DND1,
ZNF467, POC1A, PGLYRP3, FBXO27, CCR10, IMPA2, ABHD8, KLLN, LRFN3, FOXI2, ITIH4, PDE10A, MLIP, ABTB3, MASP2, IRX2-DT, INS, PPFIA3, CACUL1, NRIP1, EPCAM, BORA, COMMD9, ECHDC2, SHISA5,
DPPA3, TRADD, AGRN, ME1, TMEM150A, ARL17A, GMNN, TEX53, CEP76, ADAD1, CISD3, SNX3, IRF2BP1, CFLAR, STK3, RDH14, PRRC2A, COBL, HSPA1L, MCUR1, TRAV8-3, HNRNPA1, PSIP1, PCDHGA9, KLF5,
RPS7, TRIM35, SH3BP5, SCN1B, KHDRBS2, TMEM238L, TRBV3-1, SLC35G6, JOSD1, MEX3A, NIPAL2, NAT9, DCTN3, RND2, TIPARP, CDKL2, PMPCB, BRD4, HOXC10, SLC49A4, GINS2, MINAR1, IFI44, OBSCN-AS1, CLHC1,
FZD9, GTSF1, RBM8A, CRHR1, ZNF138, NDUFC2-KCTD14, KDM1B, TOMM20L, ARLN, ZNF675, C5orf15, BCL7C, EXD1, ARMC6, FNBP4, ZNF578, TTLL12, CABYR, LOX, SDHAF3, GCK, ASF1A, CD59, TEX12, NBR1,
MSN, ACOT9, SLC13A2, GLA, POMT2, IGFBPL1, HOXB7, WDR83, SLC9A1, CSHL1, CHD6, C19orf47, BORCS7-ASMT, ASH2L, GLB1, ZNF594, CKMT2, TFAP2A, STRC, ZNF121, AAK1, ZNF804A, SPG7, KRTAP6-1, TMEM120A,
SRMS, CREB3L3, CASD1, RPS10-NUDT3, SET, RBM43, TNFRSF19, TMEM160, VPS41, BAIAP2, BTG3, ITPR3, HAS3, ZNF846, ATF7, UVRAG, LZTR1, SERPINI1, GRAMD2A, ABCF3, ZNF140, SPTBN5, CLSPN, TOX4, KLHL7,
SPEG, IRF5, ORC5, TMOD2, TMEM100, BHMT, NLGN3, PFKFB2, IGLV1-36, LIN7C, CLDN10, MEX3D, KDM8, FEM1B, EEF2, C2orf72, PRRX1, RNF128, OR2AJ1, YEATS4, SACM1L, NAA11, CELF6, TCP11L1, ZNF699,
QDPR, RPS19, TIPE2, PRR27, RIC8B, PVALEF, PKD1L2, TMEM221, CNTN2, CCDC87, ZNF667, NMNAT3, ELOVL6, FRMPD1, HNRNPH2, GOLGB1, CD55, CLK3, ALG14, ITGA10, C2orf42, NOP14, GFRA4, ATP13A1, ZMAT4,
H2BC9, DHRS11, MFAP1, NHLRC1, CTDP1, KCNN2, TEK, WWTR1, TBC1D12, MYCBP, GPRASP3, FAM163A, LBP, VPS13C, GAA, ATP1B3, PTPRH, PDE2A, KDM4B, ZNF575, ADCK2, NTMT1, TMIE, OPA3, TENT5D,
M1AP, NEURL4, PCOLCE2, OR2M4, ASIP, BRI3BP, ITGA2B, PUS7, TMEM119, DDT, ZNHIT6, NIBAN3, SRPK1, TMEM163, ARHGAP26, DPH7, MARCHF4, TRIM39, PAPLN, GRXCR2, NR3C1, AMOT, MTCH2, NDP, RGR,
MT-CYB, PRH1, CFAP144, ARAP2, RBMS2, TRAV17, TCTN3, RMDN1, ZNF449, TRAM2, PFN3, CD24, SLC75A1, ZFPM1, SLC2A5, SPATA33, EOLA1, KRTAP19-4, CTNNA2, ACKR2, FAM135B, DDRGK1, ZNF385B, HSPA1A, PRICKLE3,
CHCHD4, KCNG3, NRDE2, GNAI1, IARS1, TRAP1, ITGAL, PNOC, RAC3, CREBRF, TMEM208, JAK3, FAM43A, MAP3K14, FAM86C1P, STX5, KCTD10, PKN3, SPRTN, PIN4, SOS2, NUDT15, CXCR1, KCTD14, GPN1,
CAMKK2, PGAM5, PLEKHD1, AKAP19, EXT2, ADAMTS16, SLC39A12, SDHAF4, EID2, GRK5, MMP14, TMEM184B, RBM24, NAPRT, VTCN1, MRAP, DHRS4L2, TEX15, ACTA2, TRAV8-1, GDAP1, PCDHB6, WDR4, PPP2R3C, UPB1,
THAP2, MUL1, LRAT, RASSF9, LAMP2, ZNF610, TPST1, AKR7A3, SNX17, OSCP1, SMIM1, B3GNT3, MAML2, DEPDC7, COA3, KLRK1, SIRT3, ASAH2B, UBE2Q1, UGT8, SECISBP2L, ABCC12, NPDC1, BRAT1, MINK1,
FAM193A, C2orf68, OSGEPL1, SLC16A14, SMO, RXRA, LINC02961, GCSAM, DOCK5, SLC1A7, SLC35F4, ARTN, CYTL1, DEFB132, IER5L, TAC1, FGF13, MED20, UBE2Z, HAUS4, RGS6, CCDC137, MPPED1, PRKD2, FEN1,
LRP12, VNN3P, SLC39A2, SERPINB10, PRC1, TMEM196, DPYSL5, QKI, NCAPD3, SYSRN, RRBP1, PRPF4, SRRM4, FH, RGS7, TMEM63C, NSUN5, KIR3DX1, MBLAC1, ARHGAP17, AHDC1, FKBP2, RRP15, GVQW3, ATP8A1,
NPIPB13, EFS, DOC2B, TFG, NMT1, HMGB3, PCDHB2, NDST2, THNSL2, CDKL1, TAGLN3, CISD1, FERRY3, ZNF844, AXIN1, ISG20L2, MFSD2B, LRRC18, COPRS, ACAA1, KIAA0232, NCOA1, OR51E2, EP400P1, RARRES2,
EPB41L5, FAM177B, SLC25A34, MSANTD4, DNAJC4, CYP3A5, ZNF561, E2F8, ZNF646, CD109, ZNF517, ABCC2, ZNF525, SMYD2, FAM216A, ALDH2, DRAP1, ST8SIA5, NCAM1, SKP2, TRGV8, SLU7, NKX1-2, AIFM1, KCNQ2,
METTL25, WHAMM, ZNF775, SCLT1, EIF4B, PRKCSH, ZMYM6, IGHV1-18, SPC24, KLK2, GPRC5D, MCM8, HNF4A, GRM2, OSMR, MGAT5, TUBGCP2, MAMSTR, HNRNPCL1, TMEM88, HIBADH, ZNF26, DENND5B, DPF2, CCNA1,
NDUFB4, SCN2A, SULT1B1, CMTM8, FAM107B, FAM149B1, RNF182, BTBD3, EFR3B, ESPL1, TCF19, DRG1, CHP2, VCL, PGRMC1, ERLEC1, ARFGAP2, PCSK1N, CDH24, LGI3, FBXO9, RHOG, FKBP7, LETM2, GPT2,
GLYR1, GGT7, KLHL25, SRSF5, MFAP5, TWIST1, PCDHB9, SENP3, RAB38, PRDX3, GTF2E2, DUSP3, EXOC2, PNMA8C, HECTD2, MCM10, PDE4B, AHSA1, RTN4R, MGAM, TUT1, AGTR1, RHPN2, GLRA2, MS4A8,
IGHV7-4-1, CCDC42, CRMP1, MID2, RRH, EID2B, ZFP90, GOLGA7, EXOC6B, GALNS, RPL28, C8A, MDH2, MPIG6B, GJC3, DBF4, COQ3, FBXO36, TYMP, MYL12B, TUBB4A, OGFOD3, ST6GALNAC3, AFMID, MBD3,
LRIT1, PLPP3, GPC2, ABI1, GTF2A2, SPDL1, GPR139, ADAMTS12, TMEM37, JTB, GDF15, FFAR2, CPLANE2, CERS1, PRTFDC1, EMX2, DENR, ENPP5, DDX60, DDB1, ZBTB7B, IL11, PHLDA2, ANKLE2, NECAB2,
CHMP4B, ZNF518A, GAS2L2, C11orf87, GPR31, SUSD1, PALM2AKAP2, NT5E, PAXIP1, DRC1, CD44, AVL9, NADSYN1, LCORL, ANAPC16, ANKS1B, TREML1, ACTN2, GYS2, GEMIN8, GSDMB, TXNL4B, CEACAM16, SLC22A10, C12orf57,
CHST5, FAM156A, DPM3, KIN, CT45A10, RBFA, CXCL14, ADGRA2, SLC19A2, ILF3, TNFSF11, RAD54L, FREY1, ASDURF, ZNF155, LHX9, RBM33, CCL3, ST18, HNRNPK, HCK, CD93, DHRS7B, GTF2IRD2, RBBP8,
SOHLH2, HERC3, FST, PTPN14, OXT, CLEC3A, CPSF4L, SHC3, TRIM54, RAD9B, ACTR8, LMAN1L, CCNL1, CTNNA3, CBR1, LRRC70, FNDC10, RPL36A-HNRNPH2, SSR2, ALAD, ITSN1, ZNF45, STAMBPL1, ADCY9, NEK3,
COMMD8, CDK5RAP1, PHF3, SLAMF8, ERP29, WRNIP1, ACVR1B, LMBR1, ASPH, ZBTB8A, GLYCTK, CHAT, TMEM234, ISX, ANXA5, TARS1, SNX13, ZNF714, ERICH3, AGBL3, CCR5, ALDOB, TBC1D29P, PPP1CA, GTF2IRD2B,
PGC, GPR4, RPL22L1, SHANK1, PDIA4, LHX2, SAXO1, OR5H15, CCNJ, BBS4, MAP4, C4orf46, SGTB, TRHR, MEGF10, PTPN1, SRSF11, SNAPC2, FBXO48, FCN1, MRPL35, AK5, WDR37, NUDCD2, CCM2,
SWAP70, SPART, CNPY2, CHIC2, MAMDC4, KIF18B, METTL22, RAB36, GAD1, VPS72, NKAP, SLC6A19, SHOX, PDZK1, FAM194C, LUZP2, H2BC15, GJD2, CSNK2A2, PLEKHA4, CKLF-CMTM1, EPHA6, FAM174B, PHF5A, IRAK1,
PIGBOS1, LARP1B, CDO1, EFCAB10, KRT81, KRT34, GLRB, GORAB, TRIT1, CHMP3, CTSO, PGLYRP2, PPIP5K2, GCLM, MNDA, SEMA6B, IGSF22, SMIM22, TOP2A, ARID3B, CDH2, CD27, ERCC6L, RBPMS2, CLK1,
CADPS, CDX2, PRSS41, PHC1, IRF2BPL, CLGN, CKAP2, CCT6B, FREM3, MEIOSIN, WFDC3, DYNLT5, TRBV5-1, TDRD7, NAXD, PLIN3, PRR13, RER1, P2RY2, SDR42E2, NEK5, DYRK1A, NSD1, SSX2IP, SLC22A3,
ADIPOR2, ZNF875, CMIP, TREM1, PERM1, UTS2R, NUDT19, KLRG2, BMP4, SPATA4, ABCC3, E2F3, USP30, P2RX1, CCDC125, SERPINF2, GSE1, PER2, INSR, UCHL5, VASH1, ATP1A2, PDGFB, C6orf141, TOGARAM1,
ABCF2, LITAF, NR2E3, ZNF311, IFRD2, TCAF2, VPS9D1, XPO7, PTH2R, CDKN2A, FOXD3, H4C7, ALS2, NFRKB, PAOX, HSCB, B3GNT4, SETD1A, ODF2, NMD3, ADNP, SLC7A5, MRGBP, COP1, CEND1,
DDX18, GUCY1A1, AJM1, GPR150, CELF5, B4GALNT3, NFATC1, LRRC32, HOXD13, PYROXD2, DDX46, HTR1D, MROH1, KLHL42, SPO11, SCYGR1, CEP57, TBC1D25, MCOLN2, CIMAP2, TAF1B, IGF1, INPP4B, GGCX, TCEANC,
UFD1, ARL14, ISCU, DDX42, DHRS3, SCN3B, SLC6A3, ADARB1, JPT1, DBF4B, GATD1, PKD1, ZSWIM2, SLC25A6, DAPL1, HOXA5, RGS11, BBS5, CDCA7L, NKX2-2, SLC35E1, MPHOSPH8, HS3ST4, SEC23B, ATG5,
KLC1, EPHX4, MBTD1, PRKD1, MRE11, ITGB3, EMSY, LRRC57, CCN6, GAPVD1, EGFL8, ATOX1, RAD21L1, RAET1L, PTPRN2, DNAAF4, MED7, SLC43A3, B3GNT6, CLEC4A, TOB2, CTXND1, SLC39A13, ARIH2, LATS2,
TRBV6-8, HCLS1, PPP1R37, TAGLN, SORL1, FAM174C, CFAP46, RAB39A, H2AC6, SEC16B, STK33, PHLDA3, PGBD1, DNAJC13, CARMIL3, MKX, SHQ1, PPP1R16A, CLPSL2, IFT38, CNTNAP5, KRT86, IFI6, PREX1, DDX54,
LTN1, CATSPER3, KRIT1, VSTM2A, CTSS, DEDD2, NIF3L1, IFNL4, TMEM106B, MNX1, TSPO2, MUC3A, URGCP-MRPS24, GAL, STX17, FRMD6, TST, DEPDC4, LRIT3, SMC1B, CCKAR, AKT1S1, GPS2, SEZ6, SGCB,
CABP7, ESPNL, LCE1C, C6orf89, CCND2, TP53I13, CNOT11, SERTAD4, MAB21L1, SLC25A5, NLN, SPTSSB, SAMD10, LRRC24, KCND3, GGT1, ROPN1B, ADPRS, NID2, FIBP, NAPG, PSMC3IP, AXL, CSNK1G2, RNF2,
ENOX1, WDR73, SEC22B, GCSH, GM2A, SPMIP8, PITPNM2, TMEM89, PIH1D1, RORB, PLD5, ZG16B, ONECUT1, TCF7, ADGRE1, CEP104, POLE, STK24, XRCC2, TTC29, LONRF2, SMDT1, FNDC3B, HOMEZ, LETMD1,
TMEM17, ST8SIA4, GALNT13, METAP2, PDZD11, KIAA0930, METTL26, GSN, PCDHGA5, PDE6A, C12orf56, MAP4K1, ITGA4, AKR1E2, CAPRIN2, KIF16B, CNBD2, FBXO34, PPL, CCDC157, HERC1, ZNF703, FBN1, GRK3, PRR23C,
PPFIBP1, TTC17, GLI4, VSTM5, CMTM3, FOXF1, CCT6A, TENM4, KCNJ16, CD22, CNTD1, SLC30A7, CYSRT1, BCCIP, PCDHGC5, ISCA1, MAP2K1, PSD2, IGLV3-16, NANP, ZNF3, EVI5L, CYBB, DGCR6L, ARMCX5,
ENG, FAM114A1, MCOLN1, NUF2, KCTD9, GFRA2, TMEM147, ATP6AP2, CATSPER1, PWWP2A, SLC35D3, GPT, P2RY1, FANK1, NEK7, TWSG1, CCL11, GDF11, LBHD1, PIGF, NELL1, RBAK, TOMM7, TPI1, AUH,
MRPS12, CRAT, ZNF484, C5orf24, RETREG3, CANX, ADAMTS15, DMWD, ZC3H7B, ANKRD20A1, AOC2, IQCE, PRKD3, MOGAT2, NRN1, TMEM244, SMTNL2, RAD23B, MYO7B, MPZL1, ADK, FBXW8, KDM3B, KRTDAP, DNAH6,
RAET1E, PEX5, CDC42EP2, RAD23A, KIF21B, MTCL1, PDE6B, TTC32, DHX58, REM2, CPA3, IRAK3, SLC46A1, TRPM7, PPP1R42, CCDC174, ABCA9, SPON1, MED6, CHST10, OAS1, SYT6, KCNB1, ARHGAP15, RSL1D1,
SLC6A2, EIF2D, HMGA2, TBC1D2B, TEKT2, TMEM126A, EML6, PPP1R26, RILPL2, SHFL, ZNF254, PLEKHA6, APOL3, TREX2, TAFA4, BCKDHB, AQR, CHRM1, D2HGDH, LMCD1, TMEM69, SCAMP4, BHLHE23, PAK4, SAMD4B,
SPATS1, MT-ND2, TM9SF2, CCDC13, CRACDL, PRRT4, HCAR3, EFNA3, MCCC2, IFT172, PRIM2, SNX24, WBP1L, ANKRD65, CLCN2, MLLT1, RABAC1, ASPG, PRPF18, FAM76B, OVCA2, NPY5R, MEN1, CENPQ, ZP4,
FAM25A, BRDT, VPS18, CTSV, TMPRSS2, TET2, ABCD3, SLC12A2, HRC, APOBEC4, CACNA1F, ATP2A1, MPP4, EMP3, SKIC3, NECTIN3, RPA1, C1orf198, CFAP263, SYNM, SOX15, NANOGP8, DMXL2, MSL1, TZMP1,
LYN, GLYAT, IL17RC, C2CD5, MYO5B, COMMD5, C10orf53, UNG, GAB1, TAAR2, DNASE2, STEAP2, INSRR, NFYB, GADD45GIP1, LY6K, KAT6A, SACK1G, NECTIN2, CNR1, SWT1, PDZD4, FDFT1, PTK2, SLCO2A1,
PPP1R14A, ZSWIM9, KYAT3, LOC440313, SMIM21, H1-1, IP6K1, RPL6, ADGRG5, NSMCE2, OLFML2B, EPS8L2, SOWAHA, MUC1, PCNT, TMEM114, ZNF214, AKR7A2, POLR2F, RACGAP1, ADAMTS10, STAP1, G6PC3, PPP1R3F, MAGEL2,
CPAP, ACIN1, PRPF38A, CAMK2A, MINDY4, PUS1, TXK, CST3, CLEC17A, DPYS, BFSP2, ZFYVE9, BRD2, VTN, IFTAP, STX16, VIL1, FUZ, NFKB1, NSMAF, CD48, CFAP97D1, SH3BP4, INTS15, CLEC12B,
ATXN10, ZNF143, ZW10, MSRA, SCNN1B, FTO, TCTN1, ZNF350, LRRN4CL, POMC, SOX30, IQCH, DAP3, KCNS2, KRT16, ARHGEF39, SSU72L6, RFC5, MFSD11, HVCN1, EEF1AKMT2, TMEM245, POLG, VSTM2B, FOXD4L4,
CASK, SHISA2, TTC31, BFSP1, LHPP, PPP2R2A, TRAV23DV6, TTYH3, AIFM2, SDC3, ERI2, DNAJC7, RHOF, KCNK5, RSPH6A, AAMDC, SIRPA, FASTKD4, TRIM67, AWAT2, SALL3, ANKRD6, SLC25A15, TMPRSS11A, DENND6A,
LRP1B, MAPK15, MCHR2, HPSE2, SPACA7, SLC22A8, WDR54, SLC6A20, SCNN1G, WDR70, FAM25G, CD101, SERPINA10, KCNA7, AMFR, TTC5, MT-ND4L, ANGPTL6, PON1, MED24, PISD, ATP6V1A, MTMR7, SLC19A4P, TLR8,
CENPE, LOC102723971, GPN3, IFIT2, CGREF1, KLHL1, EIF2A, ACMSD, IFT74, ZNF365, IKBKG, KRABD5, ZNF497, MAS1L, RIPK1, ZNF746, CPD, GPSM3, TMEM167A, FLT4, OGDHL, KRT28, CEP131, TFCP2L1, TERT,
ZBTB18, ACE2, MRM1, TTC39C, SLC36A2, XAB2, ZBED5, TUSC3, CARD19, MYADM, IKZF4, STK32B, SLC25A42, NPTX1, LZTS1, NLRP8, LGI1, SLC17A3, ESRRB, CSPP1, GPR161, SERPINA5, CEP112, TCP1, C3AR1,
NKX3-2, TP73, CRACR2B, RASSF1, PNISR, FUT5, MTFMT, POLR1B, ZNF628, COL8A1, PLA2G12A, MRPS16, GATM, CTAGE1, ITM2C, MSI2, IPMK, STK32A, UGDH, PRAC1, TMPRSS5, NPTXR, EIF3D, OR13C8, GALNT9,
STRBP, PRKCG, SDK1, HDX, ASB2, TRIM6-TRIM34, SEC14L4, SELL, TSFM, CORO1A, L3MBTL4, TMPRSS4, BRSK1, TACC3, PSG9, SPHKAP, HMX3, CTRB1, SGMS1, FCGR1A, SPATA7, NF2, MICAL2, NR2C1, AP1B1,
SPATA24, SAMM50, CDK18, TFPI2, ZSCAN9, HSPA1B, MESD, GSTO1, TMEM170A, SAMD9L, CKS2, TNR, LIPT1, SERTAD1, NUDT22, SPTLC3, CRPPA, METTL15, RFC1, PML, LYSMD4, CSF3, ELAVL1, DIS3, SLC11A1,
ANKRD36C, ZBED1, SNX31, KDM4A, MSH3, WDR76, FZD3, PPP1R9A, CCDC106, BMP7, CRP, UBE2D1, KIAA0513, MGA, PLK1, FAM124A, EIF5B, ADAM8, ZC3H12D, PTGFRN, TEKTIP1, CKB, IGFBP7, PROKR2, ZYX,
ADH4, SPRYD3, HIVEP2, GMCL1, P3H3, CBLN3, ARPC3, ATOH7, CALML4, CRELD2, DENND3, CCDC90B, MARCHF3, SUGP2, MAJIN, TAS2R5, KLRC4-KLRK1, H4C1, KIDINS220, EGLN3, TYMS, MAD2L1, MLLT3, MMP11, CASC3,
MIEN1, ZNF706, PFN2, EPB41L1, ARMH4, RNASEL, QTRT1, GON7, CACNA1I, FXYD4, CDH11, SLC2A8, CFAP298, SLC9C1, SYNDIG1, TRGV5, TRPV6, TRBV24-1, HOXA13, CLEC4G, OAZ3, CCR3, GALNT2, IGFN1, SLC44A4,
SHF, DNASE1, MRNIP, ARSH, IL2RG, WFDC8, BLOC1S5-TXNDC5, LONRF3, SSPOP, AKR1A1, FAM241A, ANGPTL1, MARCHF1, RHOD, CDC42BPG, UNC5CL, STK36, ANKRD39, FAM120C, IGHV5-51, TRAJ11, SYNPO, KRTAP6-2, GBP5, SLC30A5,
TRIM50, ZNF589, CCL16, CSNK1E, JCAD, ALKAL1, TRIM22, DNAJB12, KCNK12, LATS1, FZR1, HSPA8, FICD, AP1S2, SLC9A5, PLA2G4E, ATG2A, PLPP5, DGCR2, RERE, BCR, RAB25, PLEKHH1, SCN9A, DGCR8,
EEF1AKMT1, SOCS3, NRXN2, CCDC177, TXNIP, MYO1A, MYL3, EEF1A2, SETD3, TLCD4-RWDD3, MIS18BP1, MATK, PSMD7, RBM39, ZC3H11D, AKAP11, SIX2, RASGEF1C, MAP4K3, ZNF304, KCNE2, ARMCX2, ATF6B, ST3GAL6, FAM43B,
TRABD2A, KRT18, WASHC3, BOLA3, PSG3, POPDC2, GCC2, TRPC5, KCNC4, RAB3C, NANS, SLC2A14, NXPE1, NR1D2, SGSH, CBR4, FRMD3, POLR3D, GAPDH, LIN7B, TMEM268, PELO, NOP2, ATF4, TRABD2B,
SLC33A2, GABRG3, SMG6, SFXN1, SREBF2, C1GALT1C1L, IGF2BP3, GATA3, CLEC10A, SIVA1, ABCA3, KCTD3, TACSTD2, LAT2, NUDT2, UGT1A6, KLHL32, MOGAT1, BEX1, DACT1, KLRD1, CNTN5, RRP8, LPL, PRSS35,
TNS2, MOB3B, AP3M2, RIF1, NPR2, GGA2, ZFYVE26, IDI1, DCDC2B, NOP53, CEACAM8, FPR2, AASDH, FIGNL1, IMMP1L, AXDND1, CD274, SEPTIN7, TRUB1, CFAP43, POSTN, ATP6V0D1, STIL, ANKRD36B, TLE5,
TMT1B, MRPS2, RNF7, SV2C, SOX7, NRROS, GLP1R, KRT10-AS1, STX3, CIB2, RALY, ATP8B3, VAX1, SLC9A2, MEP1B, PLEK, NEUROG3, UBALD1, MGAT4A, SNRPE, SPATA20, MASTL, PDYN, EHD2, TPGS2,
XKR9, GTF2A1, TMEM215, CAPN12, JCHAIN, NADK, TYW1B, POU2F2, ZNF318, PCSK2, SLC7A14, GPR119, MRTFB, BCL10, PLCB4, CHDH, RASGRP3, ASPHD1, ZNF600, MCM3, PKP1, ZNF629, USP33, KIRREL2, KCNV1,
LYSMD2, SPAAR, MPLKIP, FAM110D, PTPRM, RBBP8NL, CDC37L1, FUS, THAP12, MSH4, CALM1, BMERB1, DDX39A, S100A12, HSPA9, KNL1, TIMP4, CTRL, TNFSF14, PLCXD2, SLFN11, CEBPD, NMUR2, OAZ2, MITD1,
GSS, BLVRA, TLR5, PSMD5, TRAPPC9, GNB4, RHBDD1, MYO1D, ARMCX4, KLHL20, AFDN, CLDN34, CPNE5, TBC1D21, MYCL, SEC22A, MACIR, SLC13A3, FAM193B, CYP2U1, MIGA2, ZNF235, TIMM44, KYAT1, BIVM,
DEK, PRPF39, LNPEP, PLEKHN1, LDHAL6B, KDM2A, SST, ATP23, KCNH6, PENK, AOC3, SALL2, LHX3, ZFP3, SP5, MAP9, TRPM3, TLE2, ETFRF1, IFNA1, SLC22A4, TMEM238, IGLJ1, C9orf57, ZNF211,
FEZF2, C1R, DACT2, HACL2, NKAIN1, SIAH3, KIF27, TRPM8, TMEM116, GNPAT, KLK15, PRIM1, RAB23, MANBA, HPS5, SEMA4F, TCF21, SELENOP, CCDC97, USP44, MICAL1, ID1, PGRMC2, DMRTA1, ASL,
MCF2L, DNAJC3, MINPP1, PIK3CB, F2RL1, PIP4P1, OPRL1, AKR1B15, LONRF1, ZZZ3, ZIC4, TRMU, FN3KRP, TIGD7, MMD, DEFB135, CPNE4, TASP1, EIF2AK3, SYT14, ZNF451, ZNF233, AK7, OFCC1, SLC7A2,
SLC19A3, OR5M3, POLI, PPP4R3B, TATDN2, IL23A, PLA2G2A, RIPPLY1, H2BC14, KCNJ18, SP8, ANKRD20A2P, DUS2, KRTAP9-9, ZNF696, HAUS6, USP18, ABTB1, ARID4A, ZNF780B, LCK, BRD9, CCDC85C, HSPBP1, APEX1,
RHBDD2, EPAS1, SOCS2, PABPC4L, REPIN1, C6orf15, ANXA4, ZNF853, FGF5, GTPBP3, TDO2, CDH1, TOMM6, ZNF586, CELF2, SNAPC1, MICOS10, APBB2, ZHX2, ITGA9, CRHR2, CHID1, CRB2, ITCH, ZNF862,
PPP2R2B, GSG1L, SLMAP, TP53TG5, GPRASP1, ATP1A1, BCAS2, SLC25A38, METTL5, LEPROTL1, PARN, DIP2B, APAF1, DERL1, OR51B5, CLCF1, ADGRV1, UGGT2, LILRB3, FTCDNL1, TMEM141, TCF20, POU4F3, HOMER1, FAM151B,
ATP5PF, TBX5, SLC9A6, RPS9, PHTF2, VCP, STX16-NPEPL1, FNDC11, ASIC2, ST6GAL2, TLK2, ZNF524, CNGA4, IHH, DNPEP, ACY3, SLC22A2, LINC02914, RPF1, EXOSC5, WDR72, EMC3, SOWAHC, ARHGAP29, VEZT,
ZNF557, ACSF2, ZCCHC7, ASGR2, LRRC1, KIFC3, HTR7, DRC12, BUB3, PRUNE2, SKIDA1, PITHD1, RAB30, ERC2, TPM1, MEX3B, TSPYL1, AMY2B, MOGAT3, IL20RB, MOB2, NCAPG2, NUSAP1, DPP7, THOC1,
MUC5B, ATP7B, STK31, SAP30BP, MINDY1, RIGI, TRIM44, RCOR3, THAP11, RASGEF1A, KRABD2, MTRNR2L4, NOXO1, KLF10, MAP3K2, SFT2D1, TFPT, ALDH4A1, NOP10, FMR1, RABEP1, ATAD5, INO80B, LRRC42, IL4R,
BIVM-ERCC5, EBPL, NUP214, IRF7, DNMT1, ZNF888, ZNF764, CSDE1, PCDHGA10, CEP152, TPRX1, CARNS1, SLC6A14, ESYT1, ALDOA, LINGO1, CRYGN, UTP6, OTUD5, ZMYND11, REX1BD, FITM1, COBLL1, SLC22A5, CPLX3,
GTF3C6, TAS2R1, CEP295NL, TGFBR3, KCNG2, BAMBI, PBX1, RDH16, CASP3, MIA3, PPIL4, LYSMD1, CIMAP1C, SPOCK3, CEP295, FAM107A, DNAJC14, RIMS4, ADAD2, STRA8, AGBL4, UBE2D4, RAI2, VN1R2, HAL,
TPST2, KCNQ4, ZNF408, CFHR3, UBL7, GPX7, PDZD9, ARHGAP24, SFXN4, GJA1, OSCAR, MAP4K2, PTGER2, MIA2, RYK, TMEM178A, GOLPH3, MIA, PLK3, TCAF1, NOX1, P3H4, ZNF823, SLC25A21, SUPT5H,
TRAF1, WDR20, CD40, SPOPL, SLC37A1, SLC17A2, EPHB2, MRPL44, CSF3R, ANKRD60, POTEF, ADAMTS1, SLC35D2, SRRM1, C1orf94, TNC, ZNF605, PPP3CC, CKAP4, NEMP2, DUSP18, CCDC93, CARD6, PRSS27, TOR2A,
MYT1, ADH7, TCAIM, ZCCHC9, DHX15, TIMM21, JUND, SVOP, RICTOR, PWWP3A, ZNF619, NFATC2, GPRIN3, GPATCH4, ARL10, NHS, SH3BGR, SMPDL3B, MAL2, EPX, TYRO3, AP5Z1, SLC16A5, GRSF1, SMIM23,
H3C1, TRIM69, ART1, SSR4, LAMP1, CBY2, NARS2, RAP2C, ABHD17A, RAB4B, SKA3, MT-ND3, PHRF1, IL12A, SPRYD4, SLC38A5, DRC4, CES5A, SMARCA4, NXNL2, PIGC, KCTD8, MAGEH1, DKFZp313A047, RFX1,
GLRX2, APOBR, NLRX1, MGME1, EPN3, BTBD6, NTNG1, PPP1R13L, C9orf85, TARS2, COQ10B, ODAM, FHOD3, HAUS2, CGB7, IGFBP5, SDR42E1, ARL5B, ARHGAP11A, RGS16, XG, KCNC3, GH1, MTREX, DOK5,
EIF2S3B, COX7A2L, FNIP2, CLCN4, MRPS26, HDLBP, RTKN2, ABCA5, PRXL2B, DENND2B, RAB24, DHODH, CPT1C, TPRN, RBM19, CER1, SMIM39, GLRX5, MMP15, SUPT16H, DRD3, CCL26, TRAV36DV7, ARID1A, PPP1CC,
PHC2, TSEN15, OGFOD1, PUS10, ACAT2, RPL37, KRT33B, PCDHGC3, PRRX2, H2BK1, HHATL, ZNF354C, ADGRE5, ATG4A, KIF5A, EPM2AIP1, CMTR2, ENKUR, RPUSD3, LRRC74B, PPM1D, POLK, TFAP2E, DHRS7, ERLN,
SLC39A5, THAP7, LRRC10B, SHROOM3, OXCT1, C8orf34, IRX6, GPC1, HOXC5, TMPRSS6, TAPBPL, DGKH, KCNMB4, CHURC1, C4orf51, KAZN, COQ10A, CETN3, ZNF57, TNNI2, FREM1, GALNT6, TBC1D1, LRIG1, SYMPK,
PVR, SLC35A1, TRIM4, UBE2A, CIAO2A, ATM, LRP5L, MED28, SMIM10, FCRL2, C1orf53, FATE1, THAP8, CCDC74B, POT1, BCL9L, CLEC2L, UNC93A, PLIN2, CREM, PPARA, DNAH2, PLOD2, PTPN13, SNCG,
RGS19, ZNF23, HMGCLL1, BSX, CBY1, TMCO1, CFAP95, EVPL, TNK1, OGG1, LRP3, LPAR5, OXA1L, DNAJC11, SLC25A19, RAD51D, LINS1, ST20, NAA10, EPDR1, KCNA5, OTOG, FBXO21, RCOR2, ZC3H12A,
HEBP2, TAF1, MED14, PDP1, CES2, CBX4, TSPAN4, ELMOD3, NEU4, CARMIL2, APBB1IP, ZEB2, TMCO2, SAPCD2, NUP37, LTA, POLR2H, PTGIS, CCDC124, SUMO2, TIAM2, LMAN2, KCNIP2, DNASE1L2, GZMM,
LCLAT1, KLF11, BCL3, COL19A1, BID, GK5, C13orf46, NDRG3, INPP1, MEIS2, SLC15A4, ST7L, LHFPL5, CDCP1, PABPC1, PLG, ATP7A, KDM1A, CMYA5, HTD2, NRP1, ERVFRD-1, PLAAT1, GABRA1, USP36,
SFT2D3, PLPPR1, RAP1A, PRDX2, SIRT1, PEX16, ZNF404, ITGA8, KITLG, CFL2, SACK1E, LIN7A, ZGRF1, ZNF707, CACNA2D4, SMARCC2, LRRC56, ENOSF1, SDHB, MAN1A1, RASSF7, NRTN, C3orf18, APCDD1L, MAD1L1,
PLEKHG7, CR1L, UNC50, ZNF438, HOXA9, HMCN2, CALCR, TRAV4, NFKBID, CHADL, DLG1, GNAI2, COIL, DHCR7, NIPBL, ZNF771, FOXK2, RAD9A, MXD1, LSM3, CALCRL, SCGB1D2, WNT9A, WWP2, SNRPB2,
MON2, WDR91, TMEM59, ANTKMT, CDH13, SASH1, ZDHHC18, VIP, EFNB3, KCNK4, PON3, AMHR2, NCAN, NIPA1, SLC52A2, SLC71A2, SSTR2, NGLY1, SLC35A5, AP5S1, COX6B2, ARHGAP45, SLC43A1, RHBG, CDON,
PRAF2, ACTR3B, DDX24, MYPN, SYNGR1, NKAPD1, ZNF765, ZNF512B, SRBD1, SLC12A8, SKIC2, TPM2, NAALADL1, EEF2KMT, PCID2, SETD6, SERINC5, GNL3, POLRMT, IGLV3-19, CAT, RLN1, CHKA, DNAJC10, GLMP,
DDR2, ACACB, C2orf69, STAT5A, GRPR, IGKV1-12, PRSS42P, SNRPG, DRD4, NGEF, ZNF548, COQ4, ORC1, IGLV6-57, RBMX, ATAD3C, GTSF1L, PTPRG, RENBP, RBM22, PCYT2, SNX14, NDUFS8, IPO4, TMED1,
TIPE1, HCN4, CFB, UNC93B1, TMEM272, DLEU1, VDAC1, TRIM58, PSPH, TRMT5, TSPAN7, NRN1L, CMTM6, USB1, ABCG1, DHRS9, UBE2L6, ADAMTSL1, AARSD1, WDR12, SATL1, RUVBL2, SLC25A44, POMK, LTBP3,
MADCAM1, EIF5, RAB32, CBLL1, PARD6A, FSIP2, HRH3, GOLPH3L, PMP22, SMS, MAPKAP1, CD86, GAPDHS, KARS1, SYN3, FAM162A, TSLIG3C, PDLIM4, ASAP1, ATP8B1, PPP6R3, DNAJA4, CHST3, FBLIM1, SHROOM1,
C5AR2, ABHD6, FADS1, MYO19, ESRRG, H2BC5, TRAJ21, SLC38A8, PKP4, AKR1C3, COX19, HINT1, C2CD2, CNTNAP3C, MGARP, KIAA0753, FBXO43, SYNJ2BP, R3HCC1, RTL1, AEBP2, TEX56P, TUBB, TMEM202, DUSP1,
CD300LG, PDX1, NDUFS6, NLRP11, HUS1, LYRM7, WASHC2C, COQ9, SETMAR, GAMT, CCDC78, ABLIM2, SUPT20H, GRAMD1A, EXOSC6, PDE6D, NCBP2, SS18L2, TOMM22, NEIL2, PDRG1, RNF11, NINJ1, PRDM10, AFF4,
CCDC12, PADI6, MATCAP2, RIPPLY3, ZFP62, DNAJC16, DNAJC9, FBXO46, MT3, GNPNAT1, C1orf74, RBM11, CNTN3, GRIP2, SERPINF1, BLOC1S1, UNC5C, GPR62, POLR2D, MTX1, PROCR, DCAF15, RPL18A, HHLA2, PLPP2,
GNA12, ATP5F1B, NAT1, AKAP13, ANAPC11, IMPG1, SMARCAD1, CSRP3, TSHR, ILF2, CCDC122, SLC12A6, ZNF879, TRBV6-7, FBXO41, HDHD2, COPS8, IVD, OPA1, PJVK, MRPL2, PDS5A, MPPE1, DUOX1, GCNT2,
GPR176, MPDU1, SIGLEC7, NDUFAF2, NR6A1, MT2A, C7orf57, PHETA1, CHAMP1, IRX2, ZNF571, KANK3, CCL4L1, ZNF98, PGPEP1L, FHL3, MRPL34, TRIM27, RAD51B, LFNG, ZYG11A, CSNK2B, RRP7A, IGFBP1, BAP18,
FXYD1, TBXAS1, EGR4, CHN1, IBTK, RPS3A, ZNF705A, AFG2A, TRNAU1AP, CHRD, DPY19L4, LAMA5, DONSON, HERPUD1, PXDN, PLCL2, CDC26, SLC39A1, IQCK, ETV1, RNGTT, ZNF865, TMEM120B, TRIM11, RUVBL1,
PTPRD, ROR2, ABCB9, LMO7DN, GOLGA8B, CSKMT, EGR2, PSME1, AVEN, SYDE1, CCDC7, ITPRIP, AGPAT5, RNF214, NECAB1, RAB5B, FRMPD2, EIF2B2, NUDT12, PROM1, WNT4, NCOR2, PPCS, LEF1, HSD11B1L,
DDX56, AIF1L, RASSF5, GABRE, ANKK1, TMPPE, NDUFA11, MRPS25, RGS22, CCL15-CCL14, GDNF, TOPORS, MMP21, MYO3A, PPT2, CDK11B, LOXL3, CNPY3, TSR1, IL12RB2, SLC22A23, RFX4, RGN, SNRNP25, SESN1,
PPP1R35, SMYD4, MECOM, MIIP, C15orf62, EPRS1, CLDN11, EDEM2, RNASEH2B, ZNF76, TAOK1, PDGFD, FBRS, SOWAHD, NPC1L1, SLC35E4, FUCA1, PMM2, RBBP7, TEX14, RTEL1, ZNF135, IFT46, SIN3A, MRPL4,
PHF1, CD300C, PCDHA13, TUBD1, KIF25, CYB5D1, MICAL3, ZIC2, TRAV16, FASTKD2, DUSP23, ANKRD7, CTSL, HLA-DQA1, ZNF587B, NABP2, POU4F2, SH3BP5L, CA10, MAB21L2, CAMK4, PRNT, TARDBP, CHTOP, LGALS3BP,
TRIM75, TRIM74, C1orf122, IGSF23, ISG20, PLAT, TACR3, CCNK, MARCOL, DZIP3, MXRA7, TUBB6, CDT1, NBPF1, ERMARD, ZBTB44, CCL2, BUD13, RABGAP1L, KAT5, APBB1, SCUBE2, RASAL3, PEX13, MMS22L,
HAX1, WWC2, FIGN, TSSK1B, CITED4, FBLN2, ARMC12, NDRG4, SPIRE2, ACVRL1, SPRY2, RBM3, FBXO47, ANAPC5, SMARCB1, COL6A2, GPR180, ZFP37, ADCK5, LYPD5, HCFC2, EMID1, RPL22, RNF180, PROCA1,
TTC9, ASAP3, GRPEL2, CAMSAP1, ADISSP, DDX39B, TBXT, HBP1, GPR162, PTDSS1, SEC24B, TEX47, ZNF587, NAA50, ASB7, HEYL, MARVELD2, LMX1B, RABGGTA, PTX4, TMEM132E, CYP2F1, RRP36, PPP1R2B, DDX1,
TMEM127, COL6A3, RNF167, DIP2C-AS1, ZNF292, MROH8, BEST1, AAGAB, PIWIL4, BICD1, NPAS4, B4GALT6, DDI2, KCNN4, RPS6KA3, CNPPD1, CATSPERT, POU4F1, SH3RF1, DTWD1, MIB2, SLC35E3, TOX3, U2SURP, CD300A
